MP_DECREASED_PROLACTIN_LEVEL
Mus musculus, MSigDB 2026.2.Mm, Mammalian Phenotype Ontology

less than expected concentration of the hormone that stimulates milk secretion

Exact source: MP:0005138

Members (27):
- Adcyap1 (adenylate cyclase activating polypeptide 1)
- Cort (cortistatin)
- Crebrf (CREB3 regulatory factor)
- Esr1 (estrogen receptor 1 (alpha))
- Gabrb1 (gamma-aminobutyric acid type A receptor subunit beta 1)
- Ghrhr (growth hormone releasing hormone receptor)
- Gnrh1 (gonadotropin releasing hormone 1)
- Insm1 (insulinoma-associated 1)
- Irs2 (insulin receptor substrate 2)
- Lats1 (large tumor suppressor)
- Lep (leptin)
- Lhx3 (LIM homeobox protein 3)
- Mark2 (MAP/microtubule affinity regulating kinase 2)
- Mir205 (microRNA 205)
- Mir205hg (Mir205 host gene)
- Npc1 (NPC intracellular cholesterol transporter 1)
- Npepps (aminopeptidase puromycin sensitive)
- Phf6 (PHD finger protein 6)
- Pou1f1 (POU domain, class 1, transcription factor 1)
- Prl (prolactin)
- Prop1 (paired like homeodomain factor 1)
- Slc30a10 (solute carrier family 30, member 10)
- Sox2 (SRY (sex determining region Y)-box 2)
- Sst (somatostatin)
- Trhr (thyrotropin releasing hormone receptor)
- Trpc5 (transient receptor potential cation channel, subfamily C, member 5)
- Ube2q1 (ubiquitin-conjugating enzyme E2Q family member 1)
